Transcription factor: ZNF852 (zinc finger protein 852)
Species: Homo sapiens
Database: ChEA3 tissue library, lung
Content: genes co-expressed with the factor in samples of this tissue

Co-expressed genes (300):
PTCD3, RP11-475E11.9, SRSF2, DDX12P, CTD-2139B15.1, HCG4P5, DAP3, KHDC4, WDR70, AURKB, RTEL1, TROAP, VAX2, EXOSC3, PITX3, RP11-474G23.1, AC006538.4, OR10AE3P, PMS2P1, BOLA2P1, CROCCP2, SEMA4D, PUS7, GBX2, RP11-49P4.7,
CTB-60B18.22, SRSF10, LRPPRC, TCHH, ZNF767P, NUP43, ADGRF3, RPS6KB2, NOP2, RBM15, CHTF18, KCTD13, WDR4, RP11-109L13.5, SACK1D, AC006486.9, KLF2P3, ABCC11, ITFG2, CTB-14A14.2, PHOSPHO2, H2AC10P, AC005307.3, RBM14-RBM4, CDCA3,
ADCK5, RRP7BP, ACAD9, GPHN, CALR3, ST7L, RP5-862P8.3, RP11-22B23.1, MAP3K14, RCC1, AJM1, RBM39, AC141586.5, UFSP1, MAT2A, AC145212.1, DHX37, H2BC13, XXBAC-BPG246D15.9, GARIN5A, OR8B9P, ZNF280C, KIF4B, ZNF786, UNCX,
NPHP3-ACAD11, EZH2, MMP17, RP11-33B1.1, POLR2A, CCDC142, H2AC3P, AF131216.1, DAMA-236L13.20, FANCA, CTC-512J12.6, AC004987.10, GCFC2, ZNRF2P3, RP11-977G19.10, NOM1, CTPS1, RBM19, RRM2, RNGTT, HELLS, H4C16, HNRNPA2B1, FBF1, PMS2P4,
SMG5, ATXN7L2, PPAT, HOXD11, CCDC137, TAF13, PAXBP1, DLX2, MECR, DDX27, NUP88, AC104532.2, RP11-77K12.1, DDX31, RMND1, SOX3, KCNC3, PRPF38B, DNAJC11, H2BC7, SYCP2L, PMF1-BGLAP, SLC4A7, RAD54L, ZNF586,
MORN1, CDCA2, TAF2, ZNF775, BRD8, ANAPC7, DNAAF19, SPMAP2L, PDSS1, CEP128, USP45, UBR4, ARMH4, ZCCHC7, RP1-169K13.3, DDX5, IFT80, PANK4, SART3, PRPF18, RINT1, PMS2, THADA, RP11-613H2.3, PPP6R3,
CCDC138, LIPT2, RAD51AP1, ZNF725P, RFC5, HJURP, SRBD1, CIP2A, CT62, CLNS1A, RP11-140C5.3, BRME1, ATR, WRN, PHF20, CEP83, PPAN, SPICE1, CROCCP4, DBF4B, TFPI2, NOP58, H4C3, RNF216, HAPLN2,
MRPS30, ABCB8, CEP85, GAPDH, TRIM37, GJB7, CPNE1, NCOR1, NUP35, MAGOHB, ZNF594, HNRNPLL, TEKT4P2, NPTX2, SRRM1, TRAIP, TRMT11, MAP4K3, PIBF1, CTD-2583A14.10, AC018712.2, EDRF1, FAHD2A, PEX14, ALG8,
POLR3B, TMCO6, ISL2, PUS1, SUV39H2, RIOK1, C19orf81, USP39, DDN, RNF123, TMEM217, EVC2, MYBBP1A, RP5-874C20.8, FLAD1, TGIF1, FAM117A, FARP2, NDOR1, PPOX, NANOGNBP3, EXOC6B, CDK8, GLMN, CDC6,
C12orf57, MNAT1, RP1-34B20.21, FAM86HP, C5orf34, LNP1, VSIG8, RHEBL1, DCUN1D4, L3HYPDH, NAGS, AUP1, RP11-262H14.5, TRMT61B, GFM1, CCR10, DDX20, RP11-196G11.1, DISP3, H3C8, EXOSC10, RP11-762I7.5, SYF2P2, GATA4, H2BC15,
WT1, RNF121, IGHMBP2, H2AC11, POLR1E, CCDC61, EMG1, ID3, USP36, FANCG, THUMPD2, DNAH14, TTC21B, TRPC4AP, H1-0, NR2C1, RP1-313L4.4, LRCH4, TIGD6, SLC45A1, DCAF8, GOSR2, MYSM1, GDF9, PSMD1,
BUB1, CRH, SRPK1, PRPF39, ZNF696, CGAS, POLR2D, RP11-934B9.3, SMG1P3, REV1, ANKRD39, TFAP2A, TRAPPC14, RP11-20I23.3, METTL1, POMK, H4C8, GUSBP1, RP11-209A2.1, ACTR3B, FNBP4, AC093838.4, MSX2P1, NBPF1, POLR1B
